Set: SNU878
Species: Homo sapiens
Database: Harmonizome dataset CCLE Cell Line Gene CNV Profiles
Description: cell line derived from liver (Cancer Cell Line Encyclopedia)
Set type: cell line
Association: gene-cell line associations by copy number variation of gene across cell lines
Measurement: copy number variation by microarray

High copy number (836):
UNC93B1 RBCK1 IGSF9B SESTD1 EPHX1 CWC22 MIR1258 ZNF385B KLHL41 FASTKD1 BBS5 ATP1A4 CERS6-AS1 MIR4774 DHRS9 SEC61A2 DHTKD1 CERS6 MIR1283-2 MIR516A2 MIR519A2 SPC25 G6PC2 MGAM NOSTRIN
ABCB11 NOX5 CFAP210 PHOSPHO2 PPIG NLRP12 MIR372 MIR371B MIR371A MIR373 STK39 NFAM1 KLHL23 PHOSPHO2-KLHL23 TPCN2 KIR2DL4 LRP2 DNM3 SSB METTL5 DCAF17 METTL8 GORASP2 GAD1 SP5
LINC01124 MYEOV MYO3B RRP7A CYBRD1 TLK1 UBR3 RPTOR SV2C WIPF1 CHRNA1 CHN1 EVX2 HOXD13 SLC25A12 DYNC1I2 FGF19 LTO1 OR11H12 HIRA SYNGR4 KDELR1 CYTH2 GPR155 LMTK3
NTN5 CA11 DBP RPL18 SPHK2 SACK1E SPACA4 BCAT2 FUT2BP SP9 CIRSR SCRN3 LINC01305 SP3 C19orf73 LIN7B NTF4 SNAR-G1 CGB8 CGB5 CGB7 CGB1 CGB2 SNAR-G2 USP25
KCNJ14 GRWD1 GRIN2D ATP5MC3 MIR933 ATF2 HRC TRPM4 PPFIA3 LNPK MIR1246 LINC01116 HOXD3 HOXD1 HOXD4 HAGLR MIR10B MTX2 HOXD9 HOXD8 HOXD-AS2 HOXD11 HOXD12 HOXD10 ITGA6
CCND1 FTL BAX HSD17B14 DHDH NUCB1 RUVBL2 LHB CGB3 GYS1 OLA1 TCIRG1 ALDH3B1 NDUFS8 MIR4691 KCNA7 SNRNP70 METAP1D HAT1 DLX2 DLX1 EMP3 PDK1 RAPGEF4-AS1 PLA2G4C
CABP5 ODAD1 TMEM143 ZNF114 SNAR-C3 SNAR-C4 TPRX1 CRX CARD8-AS1 SULT2A1 LIG1 SNAR-C1 SNAR-A2 SNAR-A12 SNAR-A13 SNAR-C2 SNAR-C5 SNAR-A1 RASIP1 MAMSTR IZUMO1 FUT1 FGF21 RAPGEF4 FUT2
IFT70B IFT70A MIR4324 SIGLEC16 SIGLEC11 PLEKHA4 PPP1R15A CHKA RBFOX1 ELSPBP1 BSPH1 SELENOW EHD2 CARD8 NAPSA KCNC3 KLK5 KLK6 KLK7 KLK4 CDCA7 MAP3K20 MAP3K20-AS1 CCDC141 TTN-AS1
TTN PRKRA PJVK FKBP7 MYH14 SNAR-D SNAR-B1 SNAR-B2 OSBPL6 RBM45 CD37 DKKL1 TEAD2 IZUMO2 ZNF473 KLK12 KLK10 KLK11 KLK8 KLK9 CTU1 SIGLEC7 SIGLEC17P CD33 SIGLECL1
TULP2 MIR4749 PNKP SIGLEC8 FUZ PTOV1-AS1 MED25 PTOV1 MIR3191 MIR3190 LOC642426 KLK3 KLKP1 KLK2 GPR32 TMEM277P SNORD88C SNORD88B SNORD88A KLK1 C19orf48P ACP4 FLT3LG SLC17A7 ALDH16A1
GFY PTH2 KASH5 PIH1D1 BBC3 MEIS3 BICRA DHX34 C5AR2 C5AR1 INAFM1 CCDC9 MYBPC2 LRRC4B ASPDH JOSD2 SYT3 EMC10 NR1H2 GARIN5A POLD1 SPIB C19orf81 SNAR-F NAPSB
MIR3128 LOC100130691 NFE2L2 HNRNPA3 PLEKHA3 AGPS PDE11A SLC6A16 MIR4437 SNORD35A SNORD32A SNORD33 SNORD34 SNORD35B RPL13A RPS11 MIR150 ZNF473CR RRAS KLK14 KLK13 SIGLEC9 IGLON5 PRRG2 PRR12
C19orf84 VSIG10L NKG7 ETFB LIM2 CLDND2 LOC100129083 SIGLEC10 CEACAM18 AP2A1 ARHGAP35 TMEM160 MIR4751 ATF5 CLEC11A SHANK1 ZC3H4 SAE1 KPTN ZNF541 ADM5 MIR5088 IRF3 VRK3 SCAF1
SNAR-E NOSIP AP2S1 CPT1C LINC01530 PPP6R3 SIGLEC6 SIGLEC12 TSKS NPAS1 ZNF749 ZNF17 VN1R1 NEUROD1 ITGA4 NUP35 DNAJC10 FRZB DUSP19 NCKAP1 PPP1R1C ITPRID2 NUP62 ZNF471 ZNF667-AS1
ZNF547 ZNF548 ZNF304 ZNF543 TRAPPC2B AKT1S1 TBC1D17 MIR4750 MIR125A MIR99B MIRLET7E SPACA6 ZNF460 PEG3 PEG3-AS1 NAPA-AS1 MIMT1 NAPA SLC8A2 PRMT1 BCL2L12 STRN4 FKRP SLC1A5 PNMA8B
CALM3 PPP5D1P FCGRT DACT3-AS1 DACT3 GNG8 PTGIR ZNF175 MIR320E PRKD2 ZNF416 ZIK1 ZNF530 ZNF134 ZNF586 ZNF417 ZNF773 ZNF154 ZNF550 ZNF671 ZNF551 ZNF776 IL4I1 LILRP2 PNMA8A
CCDC8 PDE1A MIR643 ZNF766 ZNF480 ZNF667 ZNF419 ZNF772 SMIM17 ZNF835 SIGLEC5 ZIM2 ZNF805 AURKC ZNF610 HAS1 FPR1 RCN3 DUXA ZIM3 ZNF544 FKBP1AP1 ZNF587B ZNF587 ZNF814
LILRB1 ZNF582 LILRB4 ZNF211 ZSCAN4 KLK15 ZNF542P ZNF582-DT ZNF583 CERKL ZNF552 USP29 ZFP28 UBE2E3 ZSCAN1 PPP2R1A ZNF135 ZNF8 ZNF611 ZNF600 ZNF264 ZNF83 ZNF880 ZNF528 ZNF137P
ZNF701 LOC646862 ZNF584 ZNF329 ZNF274 ZNF836 NLRP5 LOC100128398 FPR2 ZNF418 LILRA1 ZNF320 ZNF549 GIPR MIR642B MIR642A QPCTL SNRPD2 MIR330 EML2-AS1 EML2 ZNF470 SNORD23 NOP53 ZSCAN22
PPM1N VASP FOSB RTN2 OPA3 BIRC8 FAM90A27P NANOS2 NOVA2 GPR4 CCDC61 PGLYRP1 MIR769 PPP5C HIF3A MIR4754 A1BG ZNF497 A1BG-AS1 ZNF837 ZNF534 ZNF160 FBXO46 DMWD LOC388553
SIX5 DMPK SLC27A5 ZBTB45 ZNF577 ZNF808 DKFZP434J0226 IGFL3 IGFL2 IGFL4 IGFL1 ZSCAN18 ZSCAN5B GALP ZNF628 NAT14 ZNF132 UBE2S SHISA7 ISOC2 ZNF256 ZNF444 C19orf18 ZNF606 ZNF816
LILRA2 KIR3DX1 SYMPK LAIR2 GP6 POLR1G ERCC1 VN1R4 VN1R2 FOXA3 IRF2BP1 KLC3 MYPOP ZNF845 ZNF677 ZNF765 ERCC2 ZNF525 FIZ1 ZNF579 ZNF702P FPR3 ZNF347 ZNF415 SBK2
SBK3 ZNF613 RSPH6A ZNF324 ZNF446 ZNF578 TMEM86B PPP6R1 ZNF324B HSPBP1 TMEM150B BRSK1 RPL28 TMEM190 GARIN5B IL11 COX6B2 KMT5C TMEM238 NLRP13 SSC5D ZNF787 NLRP8 ZNF71 NLRP4
TRIM28 CHMP2A UBE2M NLRP11 PPP1R13L PMS2 ZNF524 ZNF616 ZNF649 CENPBD2P EPS8L1 RDH13 ZNF865 CDC42EP5 LENG9 LENG8 TPM3P9 LAIR1 ZNF816-ZNF321P LILRA4 ZSCAN5A ZNF761 U2AF2 ZNF581 CCDC106
ZNF580 ZNF813 TNNT1 PTPRH ZNF321P DNAAF3 SYT5 TNNI3 ZNF841 ZNF614 ZNF350 LILRA5 MZF1 LOC100131691 ZNF784 ZNF665 SULT2B1 ZNF28 TTYH1 PPP1R12C ATF6 EPN1 ZNF432 ZNF615 DPRX
LOC284379 MIR520D MIR517B MIR520G MIR518D MIR518A2 MIR517C MIR516B1 MIR516A1 MIR519A1 MIR518A1 MIR527 MIR518E MIR520H MIR522 MIR521-1 MIR498 MIR1323 MIR512-2 MIR512-1 MIR515-1 MIR515-2 MIR519E MIR520E MIR520B
MIR521-2 MIR520A MIR520C MIR519C MIR1283-1 MIR519D MIR526B MIR518F MIR517A MIR523 MIR524 MIR518C MIR518B MIR525 MIR526A1 MIR520F KMT5B THAP4 ITIH1 SNORD19 SPCS1 GLT8D1 SNORD19B NEK4 SNORD69
GNL3 ZNF331 MIR516B2 MIR526A2 GRM2 IQCF4P IQCF6 IQCF3 TEX264 LINC00696 DUSP7 IQCF5 IQCF1 IQCF2 ACTR8 SELENOK CHDH DCAF1 MIR4787 RBM15B MANF C11orf24 MIR135A1 GLYCTK MIR519B
STIMATE STIMATE-MUSTN1 MUSTN1 ITIH3 ITIH4 RFT1 BAP1 RAD54L2 ACY1 ABHD14A RPL29 ZNF468 PCBP4 ABHD14B PARP3 RRP9 GPR62 POC1A ABHD14A-ACY1 NLRP9 IL17RB C3orf18 HEMK1 CISH MAPKAPK3
PRKCD MIRLET7G CACNA2D3-AS1 WDR82 LRP5 LRTM1 NPRL2 CYB561D2 ZMYND10 TMEM115 SPATA12 DNAH1 PHF7 NISCH TNNC1 SEMA3G PBRM1 TLR9 ALAS1 TWF2 NICN1 TCTA AMT WNT5A HYAL3
IFRD2 NAA80 HYAL1 APEH MST1 TUSC2 HYAL2 ESRG USP19 QARS NDUFAF3 IMPDH2 MIR425 DALRD3 WDR6 MIR191 DAG1 TASOR CCDC66 PPM1M P4HTM PDE12 QRICH1 HESX1 ASB14
ARHGEF3-AS1 CACNA2D2 CACNA1D IL17RD DENND6A RPS5 ARF4 CDHR4 STAB1 GMPPB AMIGO3 RNF123 MON1A MST1R INKA1 MIR5193 IP6K1 PTH1R MYL3 NRADDP CCDC12 RBM5-AS1 USP4 GAL SCAP
C3orf62 MIR4271 VSTM1 TARM1 RBM6 RASSF1 BSN-DT BSN LAMB2P1 KLHDC8B LAMB2 CCDC71 CIMIP7 TKT ARIH2 GNAI2 LSMEM2 SEMA3B KIR3DL3 RHOA APPL1 ATG4B DTYMK NT5DC2 UQCC5
MYADM UBA7 CAMKV TRAIP ARIH2OS OSCAR NBEAL2 TESMIN SETD2 ERC2-IT1 GPX1

Low copy number (95):
- LINC00297 (long independently transcribed non-coding RNA 297)
- LUC7L (LUC7 like)
- OR1D4 (olfactory receptor family 1 subfamily D member 4)
- PRRC2C (proline rich coiled-coil 2C)
- EHF (ETS homologous factor)
- COMMD5 (COMM domain containing 5)
- HMGCR (3-hydroxy-3-methylglutaryl-CoA reductase)
- PDIA2 (protein disulfide isomerase family A member 2)
- ARHGDIG (Rho GDP dissociation inhibitor gamma)
- MEAK7 (MTOR associated protein MEAK7)
- LINC01621 (long independently transcribed non-coding RNA 1621)
- HP (haptoglobin)
- BRD3 (bromodomain containing 3)
- HPR (haptoglobin-related protein)
- RGS11 (regulator of G protein signaling 11)
- FAM234A (family with sequence similarity 234 member A)
- FRY (FRY microtubule binding protein)
- INTS4P2 (integrator complex subunit 4 pseudogene 2)
- CDH10 (cadherin 10)
- AXIN1 (axin 1)
- OCLN (occludin)
- LOC441242
- ZFHX3 (zinc finger homeobox 3)
- CCNJ (cyclin J)
- SYNE1 (spectrin repeat containing nuclear envelope protein 1)
- HLCS (holocarboxylase synthetase)
- CCZ1 (CCZ1 vacuolar protein trafficking and biogenesis associated)
- MIR548F3 (microRNA 548f-3)
- ZNF737 (zinc finger protein 737)
- ANKRD36 (ankyrin repeat domain 36)
- P2RY1 (purinergic receptor P2Y1)
- LRP5L (LDL receptor related protein 5 like (pseudogene))
- PUS7 (pseudouridine synthase 7)
- NLRP2 (NLR family pyrin domain containing 2)
- MICU3 (mitochondrial calcium uptake 3)
- FGF4 (fibroblast growth factor 4)
- NAIP (NLR family apoptosis inhibitory protein)
- FGF3 (fibroblast growth factor 3)
- TMEM178B (transmembrane protein 178B)
- TOP6BL (TOP6B like initiator of meiotic double strand breaks)
- RCE1 (Ras converting CAAX endopeptidase 1)
- LRFN4 (leucine rich repeat and fibronectin type III domain containing 4)
- SLC29A2 (solute carrier family 29 member 2)
- B3GNT1
- BRMS1 (BRMS1 transcriptional repressor and anoikis regulator)
- RIN1 (Ras and Rab interactor 1)
- CD248 (CD248 molecule)
- JAK2 (Janus kinase 2)
- GUSBP9 (GUSB pseudogene 9)
- NDUFV1 (NADH:ubiquinone oxidoreductase core subunit V1)
- DOC2GP (double C2 domain gamma, pseudogene)
- NUDT8 (nudix hydrolase 8)
- ACY3 (aminoacylase 3)
- GSTP1 (glutathione S-transferase pi 1)
- TBX10 (T-box transcription factor 10)
- SSH3 (slingshot protein phosphatase 3)
- ANKRD13D (ankyrin repeat domain 13D)
- ACTN3 (actinin alpha 3)
- RBM14 (RNA binding motif protein 14)
- CCDC87 (coiled-coil domain containing 87)
- CCS (copper chaperone for superoxide dismutase)
- CDK2AP2 (cyclin dependent kinase 2 associated protein 2)
- CABP4 (calcium binding protein 4)
- GPR152 (G protein-coupled receptor 152)
- TMEM134 (transmembrane protein 134)
- RPS6KB2 (ribosomal protein S6 kinase B2)
- CORO1B (coronin 1B)
- PTPRCAP (protein tyrosine phosphatase receptor type C associated protein)
- ZDHHC24 (zDHHC palmitoyltransferase 24)
- CARNS1 (carnosine synthase 1)
- CABP2 (calcium binding protein 2)
- RBM4B (RNA binding motif protein 4B)
- RBM4 (RNA binding motif protein 4)
- RBM14-RBM4 (RBM14-RBM4 readthrough)
- SPTBN2 (spectrin beta, non-erythrocytic 2)
- ALDH3B2 (aldehyde dehydrogenase 3 family member B2)
- BBS1 (Bardet-Biedl syndrome 1)
- NPAS4 (neuronal PAS domain protein 4)
- MIR548K (microRNA 548k)
- FADD (Fas associated via death domain)
- ENTPD1-AS1 (ENTPD1 antisense RNA 1)
- ZNF826P (zinc finger protein 826, pseudogene)
- CNIH2 (cornichon family AMPA receptor auxiliary protein 2)
- YIF1A (Yip1 interacting factor homolog A, membrane trafficking protein)
- TMEM151A (transmembrane protein 151A)
- PACS1 (phosphofurin acidic cluster sorting protein 1)
- KLC2 (kinesin light chain 2)
- RAB1B (RAB1B, member RAS oncogene family)
- TBC1D10C (TBC1 domain family member 10C)
- C11orf86 (chromosome 11 open reading frame 86)
- PC (pyruvate carboxylase)
- PPP1CA (protein phosphatase 1 catalytic subunit alpha)
- RAD9A (RAD9 checkpoint clamp component A)
- CLCF1 (cardiotrophin like cytokine factor 1)
- PPFIA1 (PPFI scaffold protein A1)
